Phenotype: pregnancy-related premature death
Species: Mus musculus
Database: Mouse Genome Informatics, Mammalian Phenotype annotations of single-gene genotypes
Description: death occurring before the normal life span of an organism, occurring during pregnancy, parturition or lactation
Identifier: MP:0008028
Parent terms: is a premature death

Genes whose perturbation gives this phenotype (23):
- Adam19 (ADAM metallopeptidase domain 19): Adam19<Gt(Betageo)1Bbl>/Adam19<Gt(Betageo)1Bbl> PMID:14673146
- Antxr2 (anthrax toxin receptor 2): Antxr2<tm1.1Jkit>/Antxr2<tm1.1Jkit> PMID:22529944
- Ap3b1 (adaptor-related protein complex 3, beta 1 subunit): Ap3b1<pe>/Ap3b1<pe>
- B3gnt5 (UDP-GlcNAc:betaGal beta-1,3-N-acetylglucosaminyltransferase 5): B3gnt5<tm1Big>/B3gnt5<tm1Big> PMID:21087515; B3gnt5<tm1Big>/B3gnt5<+> PMID:21087515; B3gnt5<tm2.1Big>/B3gnt5<tm2.1Big> PMID:21087515; 1 more
- Cenpb (centromere protein B): Cenpb<tm1Khac>/Cenpb<tm1Khac> PMID:10645947
- Ddr2 (discoidin domain receptor family, member 2): Ddr2<tm1.1(cre/Esr1*)Rcow>/Ddr2<tm1.1(cre/Esr1*)Rcow> PMID:24993042
- Derl2 (Der1-like domain family, member 2): Derl2<tm1.2Hpl>/Derl2<tm1.2Hpl> PMID:21220515
- F13a1 (coagulation factor XIII, A1 subunit): F13a1<tm1Gdi>/F13a1<tm1Gdi> PMID:12529747; F13a1<tm1Gdi>/F13a1<tm1Gdi> PMID:12933578; F13a1<tm1Akic>/F13a1<tm1Akic> PMID:18224415
- F3 (coagulation factor III, tissue factor): F3<tm1Dwr>/F3<+> PMID:15961065
- Galnt1 (polypeptide N-acetylgalactosaminyltransferase 1): Galnt1<tm1.1Jxm>/Galnt1<tm1.1Jxm> PMID:25615642
- Hoatz (HOATZ cilia and flagella associated protein): Hoatz<em1Seta>/Hoatz<+> PMID:32248064
- Inhbb (inhibin beta-B): Inhbb<tm1Jae>/Inhbb<tm1Jae> PMID:8125256
- Itgb3 (integrin beta 3): Itgb3<tm1Hyn>/Itgb3<tm1Hyn> PMID:16317099
- Kalrn (kalirin, RhoGEF kinase): Kalrn<tm2.1Npl>/Kalrn<tm2.1Npl> PMID:23116210
- Kcnn3 (potassium intermediate/small conductance calcium-activated channel, subfamily N, member 3): Kcnn3<tm1Jpad>/Kcnn3<tm1Jpad> PMID:10988076
- Kpna1 (karyopherin subunit alpha 1): Kpna1<tm1.2Yyo>/Kpna1<tm1.2Yyo> PMID:21371262
- Nr1h2 (nuclear receptor subfamily 1, group H, member 2): Nr1h2<tm1Djm>/Nr1h2<tm1Djm> PMID:17166844
- Nrk (Nik related kinase): Nrk<tm1Mkom>/Nrk<tm1Mkom> PMID:21715335
- Oxt (oxytocin): Oxt<tm2Ljm>/Oxt<tm2Ljm> PMID:17895964; Oxt<tm3Ljm>/Oxt<tm3Ljm> PMID:17895964
- Pfdn5 (prefoldin 5): Pfdn5<nmf5a>/Pfdn5<nmf5a> PMID:20956523
- Ppp1r13l (protein phosphatase 1, regulatory subunit 13 like): Ppp1r13l<wa3>/Ppp1r13l<wa3> PMID:15661756
- Rps12 (ribosomal protein S12): Rps12<em1.1Nbakr>/Rps12<+> PMID:37272618
- Spag17 (sperm associated antigen 17): Spag17<tm1b(KOMP)Wtsi>/Spag17<tm1b(KOMP)Wtsi> PMID:29690537
